# acute promyelocytic leukemia.

Organism: Homo sapiens
Source: Harmonizome dataset GAD Gene-Disease Associations
Set type: disease
Association: gene-disease associations curated from genetic association studies
Measurement: genetic association by data aggregation from genome-wide association and other genetic association studies

An acute myeloid leukemia (AML) in which abnormal promyelocytes predominate. It is characterized by the t(15;17)(q22;q12) translocation. There are two variants: the typical and micro granular (hypo granular) variant. This AML is particularly sensitive to treatment with all trans-retinoic acid and has a favorable prognosis. (WHO, 2001) -- 2003. An acute myeloid leukemia (AML) in which abnormal promyelocytes predominate. It is characterized by the t(15;17)(q22;q12) translocation. There are two variants: the typical and microgranular variant. This AML is particularly sensitive to treatment with all trans-retinoic acid and has a favorable prognosis. (WHO, 2001) (Experimental Factor Ontology, EFO_0000224)

Genes (1):
- FLT3 (fms related receptor tyrosine kinase 3)
